Gene set: Neonatal Respiratory Failure
Species: Homo sapiens
Database: Harmonizome dataset DisGeNET Gene-Disease Associations
Link: https://www.disgenet.org/browser/0/1/0/C0521648
Set type: disease
Association: gene-disease associations curated from genetic association studies
Measurement: genetic association by data aggregation from genome-wide association and other genetic association studies

Genes (8):
ABCA3 ABCA4 NKX2-1 SFTPB SFTPC TBX4 TRPS1 VEGFA
